# negative regulation of lymphocyte apoptotic process (GO:0070229)

Organism: Mus musculus
Source: miEAA, GO Annotations indirect mature

microRNAs (23):
mmu-miR-466l-5p, mmu-miR-466k, mmu-miR-466a-5p, mmu-miR-181a-5p, mmu-miR-204-5p, mmu-miR-466d-5p, mmu-miR-15a-5p, mmu-miR-3105-3p, mmu-miR-466p-5p, mmu-miR-1904, mmu-miR-340-5p, mmu-miR-497a-5p, mmu-miR-16-5p, mmu-miR-3098-3p, mmu-miR-34a-5p, mmu-miR-503-5p, mmu-miR-466e-5p, mmu-miR-449a-5p, mmu-miR-195a-5p, mmu-miR-466i-5p, mmu-miR-210-3p, mmu-miR-1187, mmu-miR-429-3p
